Organism: Homo sapiens
Source: Enrichr library PanglaoDB Augmented 2021
Set type: marker genes of a cell type
Resource: https://panglaodb.se/

Genes (132):
IL4R, SERPINA1, CEACAM6, RAP1A, MUC13, IGKV1-12, FBP1, IGKV1-17, DEFA5, OLFM4, CDX1, CCL11, IGHV3-15, MEP1A, DMBT1, UGT2A3, LGALS2, GPX2, LYZ, KCNN4, NOD2, FABP4, RETNLB, CEACAM7, IGKV4-1,
ALPI, IGHA2, DLL4, MOGAT2, CEACAM1, MMP7, IGHV3-72, RIPK2, ANGPT4, IGKV2-30, GUCY2C, SLC13A2, TMIGD1, AGR2, SI, CCL15-CCL14, EPS8L3, IGLV3-19, IGHA1, MUC2, IGKV1-6, SPINK4, CSF2, ACSL5, TLR5,
ATG16L1, REG3A, ZG16, SLC26A3, KLF15, CLRN3, DLL1, DEFA6, DEFA1, ITLN1, KRT20, MPTX1, WNT9B, SPINK1, IGKV1-16, CEACAM5, FAM3D, CTNNB1, IGKV2-24, TRIM31, IGLV2-11, GPA33, ST6GALNAC1, CLEC10A, PNLIPRP2,
SLC5A1, ADGRG7, IGHV3-21, IGHV3-7, CLCA1, UGT1A10, TLR9, ADAMDEC1, PPP1R14D, NHERF4, IGHV3-74, PLA2G2A, APOBEC1, TM4SF20, MYO1A, IGKV1D-39, CCL24, AOC1, IGKV1-5, IGKV1-9, BTNL3, ADH1C, TFF3, REG4, PRSS1,
REG1A, MUC17, RNF186, AGR3, WNT3, IGHV3-23, CTSE, PIGR, CCL21, CYP4F12, CFD, IGLV2-8, PDZK1IP1, IGKV3-11, CASP5, IGKV3-20, TRIM40, LGALS4, DEFA3, PHGR1, BTNL8, GUCA2A, LGR4, GUCA2B, REG3G,
ADIPOQ, FABP1, TMEM45B, TNFSF10, REG1B, CDH17, LCN2

Gene list: Paneth Cells
